very-low-density lipoprotein particle remodeling
Canis lupus familiaris, Gene Ontology annotations

The acquisition, loss or modification of a protein or lipid within a very-low-density lipoprotein particle, including the hydrolysis of triglyceride by hepatic lipase or lipoprotein lipase and the subsequent loss of free fatty acid.

Identifier: GO:0034372
Synonyms: VDL remodeling; VDL remodelling; very-low-density lipoprotein particle remodelling
Parent terms: is a triglyceride-rich lipoprotein particle remodeling
Aspect: biological process
Evidence codes: IBA biological aspect of ancestor; IEA electronic annotation

Genes annotated directly (1):
- LPL (lipoprotein lipase): involved in, IBA; IEA

Genes annotated directly: involved in, IEA (4):
- APOA4 (apolipoprotein A4)
- APOE (apolipoprotein E)
- APOH (apolipoprotein H)
- LIPC (lipase C, hepatic type)
